Set: GOBP_POSITIVE_REGULATION_OF_CYTOPLASMIC_STRESS_GRANULE_ASSEMBLY
Species: Mus musculus
Database: MSigDB 2026.2.Mm, GO biological process
Description: positive regulation of cytoplasmic stress granule assembly
Exact source: GO:0062029

Members (6):
Atg5, Becn1, Caprin1, Hif1a, Hsf1, Ubap2l
